CW2
Homo sapiens, Harmonizome dataset CCLE Cell Line Gene CNV Profiles

A immortal human colon-derived cell line cell that has the characteristics: Colon carcinoma. CEA-positive, nude mouse-transplantable. (Cell Line Ontology, CLO_0050626)

Set type: cell line
Association: gene-cell line associations by copy number variation of gene across cell lines
Measurement: copy number variation by microarray

High copy number (12):
FGFR1, RHD, DIS3L2, DEFA3, DEFT1P2, DEFT1P, DEFA1, DEFA1B, SLC4A9, KCTD5, HBEGF, ERVK13-1

Low copy number (75):
KLHL29 OR4C45 HIRA DEFB1 ADAMTSL3 LHFPL3 BEND5 TRPS1 SLC25A37 ASIC2 MIR3978 LEPR CBLL2 YY2 SMPX MBTPS2 KLHL34 PHEX-AS1 CNKSR2 TMEM164 ZNF679 ZFX EIF2S3 SAT1 SUPT20HL1
SUPT20HL2 ZFX-AS1 CXorf58 PRDX4 PHEX SMS FAM86C2P ARX SCARNA23 PTCHD1 APOO KLHL15 DDX53 GMDS OCIAD1 RGS7 PPP4R3C MAGEB6 SRPK2 FRYL NWD2 MAGEB10 DCAF8L1 MAGEB18 VENTXP1
ADAM28 FBXO31 TASL POLA1 STPG2 GALNT15 TAB3 GK MAGEB4 MAGEB1 MAGEB3 MAGEB2 FTHL17 DCAF8L2 DCDC2 PDK3 ACOT9 ZNF733P NR0B1 DOCK1 ATP8A2 RABGAP1L PLEKHA7 MTG1 CACNA1H
